# plasma membrane bounded cell projection (GO:0120025)

Organism: Mus musculus
Source: miEAA, GO Annotations indirect mature

microRNAs (13):
- mmu-let-7b-5p
- mmu-miR-149-5p
- mmu-miR-15a-5p
- mmu-miR-181a-5p
- mmu-miR-181b-5p
- mmu-miR-181c-5p
- mmu-miR-181d-5p
- mmu-miR-19b-3p
- mmu-miR-24-3p
- mmu-miR-301b-3p
- mmu-miR-30e-5p
- mmu-miR-384-3p
- mmu-miR-664-3p
